Compound: GNF-PF-3037
Species: Homo sapiens
Database: DGIdb

Targets (11):
- APAF1 (apoptotic peptidase activating factor 1): DTC
- ATAD5 (ATPase family AAA domain containing 5): DTC
- ESR2 (estrogen receptor 2): DTC
- NR2E3 (nuclear receptor subfamily 2 group E member 3): DTC
- POLB (DNA polymerase beta): DTC
- POLH (DNA polymerase eta): DTC
- POLI (DNA polymerase iota): DTC
- PTK2B (protein tyrosine kinase 2 beta): DTC
- RAPGEF4 (Rap guanine nucleotide exchange factor 4): DTC
- SMN1 (survival of motor neuron 1, telomeric): DTC
- SMN2 (survival of motor neuron 2, centromeric): DTC
